DSG2 (Homo sapiens): relations recorded in curated interaction databases

DSG2 interacts with ABCE1 (BioGRID) [PMID 25659154]; ACE2 (BioGRID) [PMID 36584595]; ACTB (IntAct/BioGRID) [PMID 26496610]; ACTR2 (IntAct/BioGRID) [PMID 26496610]; ADRB2 (BioGRID) [PMID 23798571]; AFDN (BioGRID) [PMID 34079125]; AGPS (BioGRID) [PMID 34079125]; AHCY (IntAct) [PMID 28877994]; ANKFY1 (BioGRID) [PMID 34079125]; ANLN (BioGRID) [PMID 31586073]; AR (BioGRID) [PMID 32814769]; ARF3 (BioGRID) [PMID 35844135]; ARF5 (BioGRID) [PMID 35844135]; ARF6 (BioGRID) [PMID 34079125, 35844135]; ARL1 (BioGRID) [PMID 35844135]; ARL13B (BioGRID) [PMID 35844135]; ARL14 (BioGRID) [PMID 35844135]; ARL15 (BioGRID) [PMID 35844135]; ARL4C (BioGRID) [PMID 35844135]; ARL5A (BioGRID) [PMID 35844135]; ATG9A (BioGRID) [PMID 34369648]; AXL (IntAct/BioGRID) [PMID 35384245]; B3GAT1 (BioGRID) [PMID 34079125]; BET1 (IntAct/BioGRID) [PMID 29568061]; BIRC3 (BioGRID) [PMID 30948266].
DSG2 interacts with C11orf52 (BioGRID) [PMID 34079125]; CANX (IntAct/BioGRID) [PMID 29568061]; CAV1 (BioGRID) [PMID 34079125]; CBX1 (IntAct/BioGRID) [PMID 20360068]; CCDC8 (BioGRID) [PMID 24711643]; CCNF (BioGRID) [PMID 33729478, 36114006]; CDC42 (BioGRID) [PMID 31871319]; CDH1 (BioGRID) [PMID 25468996]; CDKL2 (IntAct/BioGRID) [PMID 32707033]; CFTR (IntAct) [PMID 29924966, 36012204]; CHCHD2 (BioGRID) [PMID 22939629]; CHMP4B (BioGRID) [PMID 31586073]; CIT (BioGRID) [PMID 31586073]; CKAP4 (BioGRID) [PMID 34079125]; CLDN4 (BioGRID) [PMID 36237976]; CLEC16A (BioGRID) [PMID 36538041]; CSNK1G1 (IntAct/BioGRID) [PMID 32707033]; CTNNA1 (BioGRID) [PMID 34079125]; CTNNB1 (BioGRID) [PMID 34079125]; CTTN (IntAct) [PMID 28877994]; CUL7 (BioGRID) [PMID 24711643]; CXADR (BioGRID) [PMID 34079125]; DBN1 (IntAct/BioGRID) [PMID 26496610]; DDOST (BioGRID) [PMID 35271311]; DENND6A (BioGRID) [PMID 34079125].
DSG2 interacts with DERL1 (BioGRID) [PMID 34079125]; DIRAS3 (BioGRID) [PMID 34079125]; DLST (IntAct/BioGRID) [PMID 29128334]; DNAJC1 (BioGRID) [PMID 33957083]; DNAJC5 (BioGRID) [PMID 33957083]; DOT1L (BioGRID) [PMID 35850772]; DSC1 (BioGRID/HPRD) [PMID 9214392]; DSC2 (IntAct/BioGRID/HPRD) [PMID 11853539, 21220045]; DTX2 (BioGRID) [PMID 35198878]; DUSP4 (IntAct/BioGRID) [PMID 31980649]; DYNLT1 (BioGRID) [PMID 28718761]; EBAG9 (BioGRID) [PMID 34079125]; ECT2 (BioGRID) [PMID 31586073]; EED (BioGRID) [PMID 24457600]; EGFR (IntAct/BioGRID) [PMID 24797263, 35384245]; EGLN3 (BioGRID) [PMID 26972000]; ELOVL5 (BioGRID) [PMID 34079125]; EMD (BioGRID) [PMID 34079125]; EPB41L4A (BioGRID) [PMID 34079125]; EPHA3 (IntAct/BioGRID) [PMID 35384245]; EPHA4 (IntAct/BioGRID) [PMID 35384245]; EPHA5 (IntAct/BioGRID) [PMID 35384245]; EPHA7 (IntAct/BioGRID) [PMID 35384245]; ERBB2 (IntAct/BioGRID) [PMID 34591612]; ESR1 (IntAct/BioGRID) [PMID 31527615].
DSG2 interacts with ESR2 (BioGRID) [PMID 29509190]; EZR (IntAct/BioGRID) [PMID 29568061, 34079125]; FGFR1 (IntAct/BioGRID) [PMID 35384245]; FGFR2 (IntAct/BioGRID) [PMID 35384245]; FGFR4 (IntAct/BioGRID) [PMID 35384245]; FLNA (IntAct/BioGRID) [PMID 26496610]; FLOT1 (BioGRID) [PMID 34079125]; FNDC3A (BioGRID) [PMID 32963011]; FOXA1 (BioGRID) [PMID 27926873]; GBF1 (BioGRID) [PMID 31519766]; GJA1 (BioGRID) [PMID 34079125]; GJD3 (BioGRID) [PMID 34079125]; GLDC (BioGRID) [PMID 34244482]; GOLGA1 (BioGRID) [PMID 34079125]; GOLT1B (IntAct/BioGRID) [PMID 26496610]; GPC1 (BioGRID) [PMID 27576135]; GSK3B (IntAct/BioGRID) [PMID 32707033]; HASPIN (IntAct/BioGRID) [PMID 32707033]; HDAC6 (BioGRID) [PMID 35676659]; HDLBP (BioGRID) [PMID 36244648]; HRAS (IntAct/BioGRID) [PMID 30194290]; HSD17B11 (BioGRID) [PMID 34079125]; HSD3B7 (BioGRID) [PMID 34079125]; HSPA8 (BioGRID) [PMID 32687490]; IFITM3 (BioGRID) [PMID 34709727].
DSG2 interacts with IQGAP1 (IntAct/BioGRID) [PMID 26496610]; ISG15 (BioGRID) [PMID 33024031]; ITFG1 (BioGRID) [PMID 25437307]; JUN (IntAct) [PMID 25609649]; JUP (IntAct/BioGRID/HPRD) [PMID 8749329, 10769205, 11710948, 17559062]; KCNJ2 (IntAct) [PMID 32541000]; KCNK3 (IntAct) [PMID 36012204]; KIF14 (BioGRID) [PMID 31586073]; KIF20A (BioGRID) [PMID 31586073]; KIF23 (BioGRID) [PMID 31586073]; KRAS (IntAct/BioGRID) [PMID 30194290, 34079125]; KRTCAP2 (BioGRID) [PMID 35271311]; LAMP1 (IntAct/BioGRID) [PMID 29568061, 34079125]; LAMP2 (BioGRID) [PMID 34079125]; LAMP3 (BioGRID) [PMID 34079125]; LAMTOR1 (BioGRID) [PMID 34079125]; LCK (BioGRID) [PMID 34079125]; LIMA1 (IntAct/BioGRID) [PMID 26496610]; LMAN1 (BioGRID) [PMID 34079125]; LMBR1L (BioGRID) [PMID 31073040]; LNPK (BioGRID) [PMID 34079125]; LRRC59 (BioGRID) [PMID 32788342, 34079125]; LTK (IntAct/BioGRID) [PMID 35384245]; LYN (BioGRID) [PMID 34079125]; MARCKS (BioGRID) [PMID 34079125].
DSG2 interacts with MOB3C (BioGRID) [PMID 37536630]; MYC (BioGRID) [PMID 35013218]; MYH9 (IntAct/BioGRID) [PMID 26496610]; MYO18A (IntAct/BioGRID) [PMID 26496610]; MYO19 (IntAct/BioGRID) [PMID 26496610]; MYO5C (IntAct/BioGRID) [PMID 26496610]; NAA40 (BioGRID) [PMID 33916271]; NAPA (IntAct) [PMID 28877994]; NAPG (IntAct) [PMID 28877994]; NBR1 (BioGRID) [PMID 33545068]; NCBP2 (IntAct) [PMID 32960270]; NCSTN (IntAct/DIP) [PMID 18942891]; NIN (BioGRID) [PMID 28718761]; NPC1 (BioGRID) [PMID 33144569]; NRAS (IntAct/BioGRID) [PMID 30194290, 30639242]; NRP1 (BioGRID) [PMID 34709727]; NTRK1 (IntAct/BioGRID) [PMID 35384245]; NTRK3 (IntAct/BioGRID) [PMID 35384245]; NUP155 (BioGRID) [PMID 34079125]; NUPR1 (BioGRID) [PMID 32780723]; OBSL1 (BioGRID) [PMID 24711643]; OCLN (BioGRID) [PMID 34079125]; OST4 (BioGRID) [PMID 35271311]; PAK5 (IntAct/BioGRID) [PMID 32707033]; PAN2 (BioGRID) [PMID 23398456].
DSG2 interacts with PANX1 (BioGRID) [PMID 34079125]; PARD3 (BioGRID) [PMID 34079125]; PDGFRA (IntAct/BioGRID) [PMID 26496610]; PDHA1 (IntAct/BioGRID) [PMID 29128334]; PHGDH (IntAct) [PMID 28877994]; PHLPP1 (BioGRID) [PMID 33397691]; PIAS1 (BioGRID) [PMID 34537242]; PIM3 (IntAct/BioGRID) [PMID 32707033]; PINK1 (BioGRID) [PMID 31300519]; PKHD1 (BioGRID) [PMID 34079125]; PKP2 (BioGRID/HPRD) [PMID 11790773]; PKP3 (BIND/BioGRID/HPRD) [PMID 12707304]; PLEKHA4 (BioGRID) [PMID 31091453]; PLEKHA7 (IntAct) [PMID 28877994]; PLGRKT (IntAct) [PMID 29568061]; PLIN3 (BioGRID) [PMID 22939629]; PMAIP1 (BioGRID) [PMID 32913203]; PPP1CB (IntAct/BioGRID) [PMID 26496610]; PRC1 (BioGRID) [PMID 31586073]; PRKD1 (IntAct/BioGRID) [PMID 31980649]; PRKN (BioGRID) [PMID 35256949]; PRNP (BioGRID) [PMID 36543142]; PSEN1 (IntAct/DIP) [PMID 18942891]; PTPN11 (IntAct) [PMID 35384245]; PTPRO (BioGRID) [PMID 28675297].
DSG2 interacts with PTPRU (BioGRID) [PMID 28675297]; PTRH2 (BioGRID) [PMID 29568061]; RAB11A (BioGRID) [PMID 34079125, 37232246]; RAB25 (BioGRID) [PMID 37232246]; RAB2A (BioGRID) [PMID 34079125]; RAB35 (BioGRID) [PMID 34079125]; RAB3B (BioGRID) [PMID 34079125]; RAB4A (BioGRID) [PMID 34079125, 37232246]; RAB5A (BioGRID) [PMID 34079125]; RAB5C (BioGRID) [PMID 34079125]; RAB7A (BioGRID) [PMID 34432599]; RAB9A (BioGRID) [PMID 34079125]; RAC1 (BioGRID) [PMID 31871319]; RAC2 (BioGRID) [PMID 31871319]; RAC3 (BioGRID) [PMID 31871319]; RAF1 (BioGRID) [PMID 36244648]; RDX (BioGRID) [PMID 34079125]; RHBDF2 (BioGRID) [PMID 31177093]; RHOA (BioGRID) [PMID 31871319]; RHOB (BioGRID) [PMID 31871319, 34079125]; RHOC (BioGRID) [PMID 31871319]; RHOD (BioGRID) [PMID 31871319]; RHOF (BioGRID) [PMID 31871319]; RHOG (BioGRID) [PMID 31871319]; RHOH (BioGRID) [PMID 31871319].
DSG2 interacts with RHOJ (BioGRID) [PMID 31871319]; RHOQ (BioGRID) [PMID 31871319]; RHOU (BioGRID) [PMID 31871319]; RHOV (BioGRID) [PMID 31871319]; RND1 (BioGRID) [PMID 31871319]; RND2 (BioGRID) [PMID 31871319]; RND3 (BioGRID) [PMID 31871319]; RNF4 (BioGRID) [PMID 29180619]; ROR1 (IntAct/BioGRID) [PMID 35384245]; RPN1 (IntAct/BioGRID) [PMID 28877994, 35271311]; RPN2 (BioGRID) [PMID 35271311]; RPRD1B (IntAct) [PMID 28877994]; RPS6KA2 (BioGRID) [PMID 31678930]; RPSA (IntAct) [PMID 28877994]; RRBP1 (IntAct) [PMID 28877994]; RSPRY1 (IntAct) [PMID 28877994]; RYBP (IntAct) [PMID 34316702]; RYK (IntAct/BioGRID) [PMID 21875946, 35384245]; SAFB (IntAct) [PMID 28877994]; SART3 (BioGRID) [PMID 24984263]; SDC4 (IntAct) [PMID 28877994]; SEC13 (IntAct) [PMID 28877994]; SEC23A (IntAct) [PMID 28877994]; SEC23B (IntAct) [PMID 28877994]; SEC24C (IntAct) [PMID 28877994].
DSG2 interacts with SEC61B (BioGRID) [PMID 34079125]; SEC62 (BioGRID) [PMID 34079125]; SEH1L (IntAct) [PMID 28877994]; SEMA7A (IntAct) [PMID 28877994]; SEPHS1 (IntAct) [PMID 28877994]; SEPTIN2 (IntAct) [PMID 28877994]; SEPTIN7 (IntAct) [PMID 28877994]; SEPTIN9 (BioGRID) [PMID 34079125]; SERPINH1 (IntAct) [PMID 28877994]; SET (IntAct) [PMID 28877994]; SETD1A (IntAct) [PMID 28877994]; SF1 (IntAct) [PMID 28877994]; SFN (IntAct/BioGRID) [PMID 36931259]; SFPQ (IntAct) [PMID 28877994]; SGF29 (IntAct) [PMID 28877994]; SGTA (IntAct) [PMID 28877994]; SH3GL1 (IntAct) [PMID 28877994]; SH3KBP1 (IntAct) [PMID 28877994]; SHKBP1 (IntAct) [PMID 28877994]; SIPA1L3 (IntAct) [PMID 28877994]; SLBP (IntAct) [PMID 28877994]; SMN1 (IntAct) [PMID 28877994]; SMN2 (IntAct) [PMID 28877994]; SMTN (IntAct) [PMID 28877994]; SNRNP70 (IntAct) [PMID 28877994].
DSG2 interacts with SNW1 (IntAct) [PMID 28877994]; SNX9 (IntAct) [PMID 28877994]; SORBS1 (IntAct) [PMID 28877994]; SORBS2 (IntAct) [PMID 28877994]; SOSTDC1 (BioGRID) [PMID 32801337]; SPINT1 (IntAct) [PMID 28877994]; SPSB2 (BioGRID) [PMID 33961781]; SPSB4 (BioGRID) [PMID 33961781]; SPTAN1 (IntAct) [PMID 28877994]; SPTBN1 (IntAct) [PMID 28877994]; SQSTM1 (IntAct) [PMID 28877994]; SRC (IntAct) [PMID 28877994]; SRRM2 (IntAct) [PMID 28877994]; SRRT (IntAct) [PMID 28877994]; SSR1 (IntAct) [PMID 28877994]; ST7 (BioGRID) [PMID 29395067]; STIP1 (BioGRID) [PMID 33239621]; STOML2 (IntAct) [PMID 28877994]; STON2 (IntAct) [PMID 28877994]; STT3B (BioGRID) [PMID 35271311]; STX4 (BioGRID) [PMID 34079125]; STX6 (BioGRID) [PMID 34079125]; STX7 (BioGRID) [PMID 34079125]; STYK1 (IntAct/BioGRID) [PMID 32707033, 35384245]; SYNPO (IntAct/BioGRID) [PMID 26496610].
DSG2 interacts with TBCK (IntAct/BioGRID) [PMID 32707033]; TFCP2 (BioGRID) [PMID 31501420]; TGFBR2 (IntAct) [PMID 34591642]; TGOLN2 (IntAct/BioGRID) [PMID 29568061, 35696571]; TMEM17 (IntAct/BioGRID) [PMID 26638075]; TMEM216 (IntAct/BioGRID) [PMID 26638075]; TMT1A (BioGRID) [PMID 34079125]; TP53 (BioGRID) [PMID 32807901]; TPTE (BioGRID) [PMID 28675297]; TRIM31 (BioGRID) [PMID 34650049]; TRIM66 (BioGRID) [PMID 31753913]; TUBA1A (IntAct) [PMID 27291054]; TUBB3 (IntAct) [PMID 27291054]; UBE2A (BioGRID) [PMID 28031328]; UBE2O (BioGRID) [PMID 36273042]; USP14 (BioGRID) [PMID 30425250]; VAMP3 (BioGRID) [PMID 35271311]; VASP (BioGRID) [PMID 34079125]; VIRMA (BioGRID) [PMID 29507755]; YAP1 (BioGRID) [PMID 31501420]; YWHAB (IntAct/BioGRID) [PMID 36931259]; YWHAG (IntAct/BioGRID) [PMID 36931259]; YWHAH (IntAct/BioGRID) [PMID 36931259]; YWHAQ (IntAct/BioGRID) [PMID 36931259]; YWHAZ (IntAct/BioGRID) [PMID 36931259].
DSG2 interacts with ZDHHC5 (IntAct) [PMID 31402609]; ZFPL1 (BioGRID) [PMID 34079125]; ZNF585A (BioGRID) [PMID 26496610]; ZRANB1 (BioGRID) [PMID 35944360]; ZYX (BioGRID) [PMID 34079125].